Organism: Mus musculus
Source: miEAA, NPInter mature

microRNAs (2):
- mmu-miR-6240
- mmu-miR-450a-5p

microRNA set: Dancr
